microRNA set: Liver Cirrhosis
Species: Mus musculus
Database: miEAA, miRWalk Diseases mature

microRNAs (1):
mmu-miR-132-3p
